Category: Transmembrane transport: GABA
Species: Caenorhabditis elegans
Database: WormCat

Genes (7):
exp-1, gab-1, lgc-58, lgc-56, snf-11, lgc-38, lgc-57
